Organism: Macaca mulatta
Source: Gene Ontology annotations
Aspect: biological process
Evidence codes: IEA electronic annotation

Genes annotated directly (2):
- DLX3 (distal-less homeobox 3): involved in, IEA
- RHBDF2 (rhomboid 5 homolog 2): involved in, IEA

GO term: hair follicle cell proliferation
The multiplication or reproduction of hair follicle cells, resulting in the expansion of a cell population.
Identifier: GO:0071335
Parent terms: is a cell population proliferation
